Organism: Homo sapiens
Source: ScType database
Tissue: Kidney

Expressed markers (18):
EZR COL4A3 PLA2R1 SEMA3E CD2AP ARHGAP24 TDRD5 SEMA5A PODXL NPHS1 MAFB WT1 RHPN1 NPHS2 NOTCH2 COL4A4 CLIC5 SEMA3G

Cell type: Podocytes, Kidney
